Organism: Arabidopsis thaliana
Source: Gene Ontology annotations
Aspect: molecular function
Evidence codes: IBA biological aspect of ancestor; IDA direct assay

Genes annotated directly (3):
- IMPL1 (myo-inositol monophosphatase like 1): enables, IDA PMID:19339506; IBA
- IMPL2 (inositol monophosphatase family protein): enables, IDA PMID:19339506
- VTC4 (Inositol monophosphatase family protein): enables, IDA PMID:19339506; IBA

Shown not to apply (1):
- SAL2 (Inositol monophosphatase family protein): enables, IDA PMID:10205895

GO term: inositol monophosphate 1-phosphatase activity
Catalysis of the reaction: 1D-myo-inositol 1-phosphate + H2O = myo-inositol + phosphate.
Identifier: GO:0008934
Parent terms: is a inositol monophosphate phosphatase activity
